Organism: Homo sapiens
Source: Harmonizome dataset GO Biological Process Annotations 2023
Set type: biological process
Association: gene-biological process associations from curated gene annotations
Measurement: association by literature curation

Genes (14):
BATF, BATF2, BATF3, CAMK4, CSF2, DCSTAMP, DHRS2, DOCK2, HMGB1, IL4, PYCARD, SLAMF1, TGFBR2, UBD

Gene set: myeloid dendritic cell activation
The change in morphology and behavior of a dendritic cell resulting from exposure to a cytokine, chemokine, cellular ligand, or soluble factor. (Gene Ontology, GO_0001773)
Link: http://amigo.geneontology.org/amigo/term/GO_0001773
